Organism: Aspergillus nidulans FGSC A4
Source: Gene Ontology annotations
Aspect: molecular function
Evidence codes: IBA biological aspect of ancestor; IEA electronic annotation

Genes annotated directly (1):
- ANIA_01653 (uncharacterized protein): enables, IBA; IEA

GO term: dolichol kinase activity
Catalysis of the reaction: CTP + dolichol = CDP + dolichyl phosphate.
Identifier: GO:0004168
Parent terms: is a kinase activity; is a phosphotransferase activity, alcohol group as acceptor
